Organism: Drosophila melanogaster
Source: Gene Ontology annotations
Aspect: biological process
Evidence codes: IBA biological aspect of ancestor; IDA direct assay; IEA electronic annotation

Genes annotated directly (2):
- Taf2 (TBP-associated factor 2): involved in, IDA PMID:7600579
- Tbp (TATA binding protein): involved in, IDA PMID:7600579; IEA; IBA

Genes annotated directly: involved in, IEA (13):
nht, Polr1F, Polr2D, Polr2G, Polr3H, Polr3I, Taf1, Taf10, Taf10b, Taf12, Taf12L, Taf4, Taf9

Genes annotated directly: involved in, IEA; IBA (6):
- TfIIB (Transcription factor IIB)
- Trf5 (TBP-related factor 5)
- Trf2 (TATA box binding protein-related factor 2)
- Trf (TBP-related factor)
- Trf4 (TBP-related factor 4)
- Brf (Brf RNA polymerase III subunit)

Further genes annotated to more specific terms (100):
- TfIIA-S-2 (TfIIA-S-2)
- Taf13 (TBP-associated factor 13)
- Saf6 (SAGA factor-like TAF6)
- Xpd (Xeroderma pigmentosum D)
- Polr3E (RNA polymerase III subunit E)
- Polr2A (RNA polymerase II subunit A)
- Polr1A (RNA polymerase I subunit A)
- Taf5 (TBP-associated factor 5)
- Arp6 (Actin-related protein 6)
- omd (oocyte maintenance defects)
- mtTFB2 (mitochondrial transcription factor B2)
- IntS10 (Integrator 10)
- Polr2H (RNA polymerase II, I and III subunit H)
- skd (skuld)
- CG8950 (uncharacterized protein)
- IntS2 (Integrator 2)
- Polr2E (RNA polymerase II, I and III subunit E)
- Pp2A-29B (Protein phosphatase 2A at 29B)
- Polr1H (RNA polymerase I subunit H)
- Polr2K (RNA polymerase II, I and III subunit K)
- caz (cabeza)
- Polr3D (RNA polymerase III subunit D)
- TAF1B (TATA box-binding protein-associated factor RNA polymerase I subunit B)
- asun (asunder)
- IntS8 (Integrator 8)
- TfIIA-S (Transcription-factor-IIA-S)
- ear (ENL/AF9-related)
- Cdk7 (Cyclin-dependent kinase 7)
- Mekk1 (Mekk1)
- TFAM (mitochondrial transcription factor A)
- Tif-IA (Tif-IA)
- IntS12 (Integrator 12)
- Gas41 (Gas41)
- Polr3G (RNA polymerase III subunit G)
- CG7099 (uncharacterized protein)
- Taf11 (TBP-associated factor 11)
- gpp (grappa)
- sa (spermatocyte arrest)
- defl (deflated)
- brm (brahma)
- Tfb5 (Transcription factor B5)
- MED8 (Mediator complex subunit 8)
- Polr2I (RNA polymerase II subunit I)
- Polr2F (RNA polymerase II, I and III subunit F)
- esc (extra sexcombs)
- CG42588 (uncharacterized protein)
- IntS9 (Integrator 9)
- wds (will die slowly)
- IntS1 (Integrator 1)
- Taf6 (TBP-associated factor 6)
- Polr1B (RNA polymerase I subunit B)
- pho (pleiohomeotic)
- Ssl1 (Suppressor of stem-loop mutation)
- Utx (Utx histone demethylase)
- Bdp1 (B double prime 1)
- Mnn1 (Menin 1)
- Polr1C (RNA polymerase I and III subunit C)
- ash2 (absent, small, or homeotic discs 2)
- Ada3 (transcriptional Adaptor 3)
- can (cannonball)
- Polr3K (RNA polymerase III subunit K)
- CycH (Cyclin H)
- Tfb4 (Transcription factor B4)
- IntS4 (Integrator 4)
- TfIIEbeta (Transcription factor IIEbeta)
- Polr3B (RNA polymerase III subunit B)
- mrn (marionette)
- CG32856 (uncharacterized protein)
- NC2beta (Negative Cofactor 2beta)
- mia (meiosis I arrest)
- Polr2L (RNA polymerase II, I and III subunit L)
- Polr2J (RNA polymerase II subunit J)
- TfIIFalpha (Transcription factor IIFalpha)
- IntS11 (Integrator 11)
- Polr2B (RNA polymerase II subunit B)
- TfIIEalpha (Transcription factor IIEalpha)
- tna (tonalli)
- Taf8 (TBP-associated factor 8)
- Polr1E (RNA polymerase I subunit E)
- Polr2M (RNA polymerase II subunit M)
- IntS14 (Integrator 14)
- ash1 (absent, small, or homeotic discs 1)
- Taf7 (TBP-associated factor 7)
- CG10931 (uncharacterized protein)
- TfIIA-L (Transcription factor IIA L)
- Polr2C (RNA polymerase II subunit C)
- Polr3F (RNA polymerase III subunit F)
- hay (haywire)
- IntS6 (Integrator 6)
- TfIIFbeta (Transcription factor TFIIFbeta)
- l(2)37Cd (lethal (2) 37Cd)
- mts (microtubule star)
- Polr1D (RNA polymerase I and III subunit D)
- IntS3 (Integrator 3)
- tara (taranis)
- Mat1 (Menage a trois 1)
- Tfb1 (Transcription factor B1)
- Polr3A (RNA polymerase III subunit A)
- Polr3C (RNA polymerase III subunit C)
- M1BP (Motif 1 Binding Protein)

GO term: DNA-templated transcription initiation
The initial step of transcription, consisting of the assembly of the RNA polymerase preinitiation complex (PIC) at a gene promoter, as well as the formation of the first few bonds of the RNA transcript. Transcription initiation includes abortive initiation events, which occur when the first few nucleotides are repeatedly synthesized and then released, and ends when promoter clearance takes place.
Identifier: GO:0006352
Synonyms: DNA-dependent RNA polymerase complex assembly at promoter; DNA-dependent transcription, initiation; DNA-templated transcription, initiation; initiation of DNA-dependent transcription; initiation of transcription, DNA-dependent
Parent terms: is a RNA biosynthetic process; part of DNA-templated transcription
Child terms with annotated genes: DNA-templated transcription open complex formation (6); DNA-templated transcriptional start site selection (1); transcription initiation at RNA polymerase I promoter (14); transcription initiation at RNA polymerase II promoter (91); transcription initiation at RNA polymerase III promoter (24); transcription initiation at mitochondrial promoter (2); transcription preinitiation complex assembly (22)
